induction of programmed cell death (GO:0012502)
Rattus norvegicus, miEAA, GO Annotations mature

microRNAs (1):
- rno-miR-17-5p
